Phenotype: abnormal facial motor nucleus morphology
Species: Mus musculus
Database: Mouse Genome Informatics, Mammalian Phenotype annotations of single-gene genotypes
Description: any structural anomaly of the group of motor neurons residing in the pons that innervate the muscles of facial expression
Identifier: MP:0000909
Synonyms: abnormal motor nucleus, facial
Parent terms: is a abnormal pons morphology
Child terms with annotated genes: absent facial nuclei (3); small facial motor nucleus (5)

Genes whose perturbation gives this phenotype (9):
- Bax (BCL2-associated X protein): Bax<tm1Sjk>/Bax<tm1Sjk> PMID:8816704
- Bcl2 (B cell leukemia/lymphoma 2): Bcl2<tm1Mpin>/Bcl2<tm1Mpin> PMID:8755480
- Casp2 (caspase 2): Casp2<tm1Yuan>/Casp2<tm1Yuan> PMID:9573047
- Clcf1 (cardiotrophin-like cytokine factor 1): Clcf1<tm1Zou>/Clcf1<tm1Zou> PMID:19098279
- Hoxa2 (homeobox A2): Hoxa2<tm1Ipc>/Hoxa2<tm1Ipc> PMID:7903601
- Hoxb1 (homeobox B1): Hoxb1<tm1.1Mist>/Hoxb1<tm1.1Mist>
- Nmnat2 (nicotinamide nucleotide adenylyltransferase 2): Nmnat2<Tn(sb-Tyr)2172.P9KK4BOve>/Nmnat2<Tn(sb-Tyr)2172.P9KK4BOve> PMID:23082226
- Nrp1 (neuropilin 1): Nrp1<tm1Hfu>/Nrp1<tm1Hfu> PMID:15545635
- Vegfa (vascular endothelial growth factor A): Vegfa<tm1Pec>/Vegfa<tm1Pec> PMID:15545635

Further genes annotated to more specific terms (5):
Cntfr Hoxa1 Hoxb2 Ntrk2 Phox2b
